GO term: cell adhesion mediated by integrin
Species: Macaca mulatta
Database: Gene Ontology annotations
Description: The attachment of a cell, either to another cell or to an underlying substrate such as the extracellular matrix, via an integrin, a heterodimeric adhesion receptor formed by the non-covalent association of particular alpha and beta subunits.
Identifier: GO:0033627
Synonyms: cell adhesion mediated by integrin complex
Parent terms: is a cell adhesion
Child terms with annotated genes: cell-cell adhesion mediated by integrin (17)
Aspect: biological process
Evidence codes: IEA electronic annotation

Genes annotated directly: involved in, IEA (22):
ICAM4 ICAM2 VCAM1 SNED1 ITGA5 ITGB6 ITGB2 ADAM17 VTN ITGA2 FBN1 FYB2 ITGAL COL16A1 ITGB1 ITGAV ITGA11 EMILIN1 CCN3 ITGB3 MMRN1 ADAM9

Further genes annotated to more specific terms (10):
- ICAM1 (intercellular adhesion molecule 1)
- ICAM3 (intercellular adhesion molecule 3)
- ICAM5 (intercellular adhesion molecule 5)
- ITGA2B (integrin subunit alpha 2b)
- ITGA4 (integrin subunit alpha 4)
- ITGAD (integrin subunit alpha D)
- ITGAM (integrin subunit alpha M)
- LOC717486 (intercellular adhesion molecule 1)
- PLPP3 (phospholipid phosphatase 3)
- RAVER1 (ribonucleoprotein, PTB binding 1)
